neurodevelopmental disorder with hypotonia and speech delay
Rattus norvegicus, Rat Genome Database disease ontology annotations

A syndrome characterized by global developmental delay, impaired intellectual development with poor or absent speech, and fine and gross motor delay that has material basis in heterozygous or compound heterozygous mutation in the EIF4A2 gene on chromosome 3q27.3.

Identifier: DOID:0070512
Synonyms: NEDHSS; NEURODEVELOPMENTAL DISORDER WITH HYPOTONIA AND SPEECH DELAY, WITH OR WITHOUT SEIZURES
Parent terms: is a autosomal genetic disease; is a epilepsy; is a syndrome; is a Neurodevelopmental Disorders
Evidence codes: ISO sequence orthology

Genes annotated directly (1):
- Eif4a2 (eukaryotic translation initiation factor 4A2): ISO from OMIM; ISO from ClinVar PMID:25741868
